BMP4 (Homo sapiens): relations recorded in MSigDB transcription factor motif sets

BMP4 has its expression controlled by ARNT; CUX1; EBF2; EGR1; EGR2; EGR3; ELF2; ETS1; FOXF2; FOXO4; GABPA; GABPB2; GATA1; GATA3; GATA4; GFI1; HOXA4; IRF1; MAF; MAX; MAZ; MYC; NHLH1; NKX2-1; OR5I1.
BMP4 has its expression controlled by PAX4; PDX1; PITX2; POU1F1; POU2F1; SMAD1; SP1; STAT3; TCF3; TEAD1; TFCP2; VSX1; ZEB1.